Toll signaling pathway (GO:0008063)
Homo sapiens, miEAA, GO Annotations indirect mature

microRNAs (10):
hsa-miR-149-5p, hsa-miR-155-3p, hsa-miR-155-5p, hsa-miR-203a-3p, hsa-miR-21-5p, hsa-miR-3685, hsa-miR-384, hsa-miR-5690, hsa-miR-6715b-3p, hsa-miR-6817-3p
